Set: liver (part 2 of 3)
Species: Homo sapiens
Database: Harmonizome dataset GTEx Tissue Gene Expression Profiles
Description: 1: A large very vascular glandular organ of vertebrates that secretes bile and causes important changes in many of the substances contained in the blood (as by converting sugars into glycogen which it stores up until required and by forming urea). 2: Any of various large compound glands associated with the digestive tract of invertebrate animals and probably concerned with the secretion of digestive enzymes. (BRENDA Tissue and Enzyme Source Ontology, BTO_0000759)
Set type: tissue
Association: gene-tissue associations by differential expression of gene across tissues
Measurement: gene expression by RNA-seq

Low expression, continued:
INPP5K, RNASEH2B, SHC1P2, NBAS, WDR48, ZSWIM9, ZC2HC1A, R3HDM1, SNX18P16, PFDN4, NCBP2-AS1, LIN37, KBTBD4, CCDC28B, CAMKMT, CASC3, MMS19, GLUD1P3, SPTLC1P1, PA2G4, TMEM65, RNPC3, APCDD1L-DT, FRYL, GPX7,
HK1, RPL7P47, GTF3C3, PARP6, AHCTF1P1, MGA, METTL22, CRACDL, SPDL1, RPL23P8, FOXJ3, TMTC1, TIMM9, ZNF702P, KCTD9P2, RBBP4, FAHD2B, ELAPOR2, TMEM167B, ATL1, UPRT, CDK11B, SDAD1, CRBN, HMGN2P5,
SF3A2, RPS26P21, GAB2, S100A5, PIK3R3, TEX26-AS1, LINC00641, BAK1P1, THAP12P7, OR2A42, SPATS2, FZD3, GALNT7, LOC100419834, CFAP206, BMS1, KDM1A, RNF41, MIR29B2CHG, TMEM255A, C22orf39, UBR1, RPL5, PRPF8, TTF2,
ICE1, SMC3, ATP23, CENPQ, SRP68P1, SLF1, PELI2, SYCP2, ZNF763, USP8, ZBTB17, GABRB2, NSA2, ADGRG1, RPL7, SCAF8, MARCHF3, HSF2, PIP5K1B, DNM1L, TECPR2, CA4, FOXO3B, ZBTB44, ZFP30,
TATDN2P2, NCOA1, RGCC, LRRC23, DDX42, DRC10, CUEDC1, ARMCX2, TMOD4, WDHD1, LTA4H, ZNF737, MAGEE1, CPSF6, ANK2, LDB1, ZBTB20-AS4, SCHIP1, RHOQ, TUBGCP4, SNORD116-21, HNRNPA1, UBA2, ASF1A, NRIP3,
RPL32P29, JPH3, ZNF106, ATP1B3, ILF3, PTPN4, EP300, MLF1, CCDC144NL, KHDC1, CEP295, ACTR8, FAM66C, TTLL1, POLR3C, SERPINI1, AMPD3, BICRAL, MYSM1, VPS13B, ZNF738, MTMR9, OLA1, ZNF791, MTNAP1,
TAS2R19, WBP11, NPM1P27, FAM184B, PGM2L1, RNU1-22P, CACNA1A, NPM1P32, ASXL2, TM6SF1, ZNF347, INTS8, F13A1, FBXO42, RBM17, LSM14B, PLCG1, ZRANB2-DT, ARL10, MED15, RPL4P4, RAD21L1, C2orf69, FAM120B, LSM2,
ITPKB, KIF5A, KLHL7, TRAV39, SEC22C, PAPOLG, ABCA17P, PPP1R8, PPP1R8P1, ZNF614, USP19, ASB16, SRRM4, SORT1, CBX7, PAPPA-AS2, NPIPB9, KPNB1, DAPK3, GPCPD1, NIPSNAP3B, INKA2, FALEC, PLCL1, MADD,
CORO6, RPS24, ZZEF1, ZNF736, KCTD9P1, IRX6, RGL4, LINC00475, DDTP1, B3GALT1, HIVEP2, POLR2MP1, PI16, MRPS31P2, ADAM17, RPS3AP26, LINC00856, DENND4B, PPP2R2D, GGN, GSN, UBOX5-AS1, NAA80, TNNI3K, DDX50,
LMO3, DNAAF4, MCF2L2, DEAF1, PLAAT5, HNRNPA1P4, DSTYK, ZNF319, MYCBPAP, RXFP4, ILF2, EIF4ENIF1, LPCAT2, ZSCAN23, RGMA, NTNG1, SYCP2L, NUP205, SEMA3C, MIR3917, USP32P3, RNA5SP187, WDSUB1, CCDC197, USP44,
ARFGAP2, UBE2O, TMEM185A, SNX13, LANCL3, GJC1, POMK, SNAPC3, ZNF93, UNC5B-AS1, TRAPPC2L, BAZ2B, SLC6A6, DDX24, MFAP5, EXOSC10, OVCH1, BRD7P3, ATP5MC2, ENDOD1, ZNF382, ANAPC1, TSPYL5, SP4, ZNF256,
EFTUD2, PELI3, GNAL, CEP128, AFF2, MYBPHL, GEMIN2, HS3ST5, RPL4P5, TCTN2, RNF2, A2ML1-AS1, PALD1, CLASP2, REV3L, SNORD12, HACE1, CDKAL1, XPNPEP1, LINC00327, RABGAP1, ARMC8, SON, ENPP5, TOPBP1,
BICD1, KLHL21, CTDSP2, BCLAF1, BFAR, ITGAE, LINC00664, GPC2, RHOQP2, SOCS7, LMNB2, FBXO11, PIAS1, RPL9P32, ARMC2, PBXIP1, UBLCP1, FAM204A, RGS10, RPS3A, CEP350, HNRNPA1P8, SNU13, HERC3, KAT8,
OR7E94P, TTLL10-AS1, ART1, RPL32, GTF2IRD1P1, ZRANB2-AS1, CARM1, RPIA, DCTN3, TMEM215, SPATA19, AGO4, ANKRD18EP, BPIFB9P, TTC4, IPO7P2, MRS2, PHB1P9, TNPO1, SPMAP1, MAP3K4, MTERF4, CDH18, EIF2B1, RNF34,
ZNF280B, ZSCAN20, ACTR1A, BRAFP1, RPS3AP6, SGSM1, AMD1, MIF4GD, TAX1BP1, TSEN15, DENND5A, KANSL2, TULP1, TICAM2, UBE4B, CEP63, VRK1, SNORD109A, SNX25, ZNF137P, SENP7, HDAC4, CCDC62, CMTR1, TTN,
BBX, SERGEF, RPL4, PSMD10P1, RNU1-16P, COL24A1, TSLIG2, RTCA, CARF, HEG1, ENPP7P2, TRNAU1AP, MOB2, GRIA1, SAMD13, CTDSPL2, RPL23AP79, UTP14A, ATP8A2, SIN3A, RPL41P2, RPL35P3, FLYWCH1, SH3GLB2, CRYZL1,
SLK, MAML1, VPS33A, MBOAT2, ST6GALNAC4, TMSB15B, CBLL1, TNPO2, FAM220A, RSF1, JRK, BRD10, PRDM8, PXT1, ERVW-1, SLC12A6, RPS3AP5, BTBD18, SMARCB1, MTF1, FAM66B, TMEM69, HNRNPRP1, CC2D2B, CEP97,
RHOA, DOCK3, PRMT5, RPL23AP64, MTA3, KCTD18, RPL23A, COCH, TSPAN5, TGIF2P1, AMZ2, ZNF85, THRA, ZNF623, MOAP1, MTRNR2L4, ZMYM2, EMD, TBC1D28, HPCA, SHISA6, CCNJ, ACTR10, NABP2, RNF169,
COPS9, RTRAF, RIMKLB, DBX2, RHOQP3, KATNA1, CYMP, DEFB109A, ZNF407, FIBP, VPS29, TMEM43, C4orf36, PRMT1, PCNP, WAC, WDR37, STK24, STAG2, HK2P1, HBZ, SNORD116-24, ZFAT-AS1, IPO11, ZC3H6,
FUNDC1, EXOC5, CCDC86, IFI44L, OSBPL3, HNRNPA1P35, GARIN1A, HES7, ZBTB26, DCAF1, CD200, MOB3A, SYNGR1, NAA10, MMP28, RAD51C, MYCBP2, CMKLR2, PNMA1, EMSY, EFNA5, NFATC1, PGBDF, SRSF1, ORC2,
ADAM9, BMPR1AP2, ZBTB12, DHX57, PIK3C3, MIR4426, OGA, KL, SEMA4D, PAFAH1B1, HNRNPLL, VPS51, TESK1, RASA1, LRRK2, GTF3C5, SESN3, STK38L, ANKS1B, FABP5P3, TSG101, ABO, DHRS7B, ANKRD26, MAFG-AS1,
MAP3K3, IPO5, PTGER4P2-CDK2AP2P2, SNORA26, HNRNPH3, GTF3C4, PSMD6, CENPP, AMZ2P1, DRG1, ADAM23, BECN1, NOP9, GRIN2C, SART1, HMGN1P7, ERCC6L2-AS1, SRRM1, MCM2, ASCC1, DLG3-AS1, BCAT1, HNRNPA1P34, AKAP19, CEP250,
JAK2, ZNF711, CHCHD7, ACSS1, GRM3, B3GALT4, VTI1A, TACC1, RALGPS1, NETO2, TAS2R3, UBE2MP1, RPSAP8, RELL1, CDC42SE1, NUP43, ZNF556, PPM1D, VIT, FAIM2, TCERG1, LGALSL, WDR35, TRAPPC11, PPP4R1,
TPPP3, MAMSTR, INTS4P1, NCEH1, CARNS1, FOXG1, NCAPD2, LINC00922, TCHP, C11orf68, STAMBP, GTPBP4, LRRC37B, CACNB4, ENTPD1-AS1, SEPTIN5, ITPR3, XPO1, HAUS4, FANCM, FKBP1C, SMG7, RICTOR, VEGFB, RPL21,
OR9A2, DCTN4, AKIP1, GTF3C1, LDAF1, FAM171B, SNRNP200, PRDX2P3, ZFYVE26, DENND3, NSD2, NECAB1, ZNF350, CBX3P2, LINC00462, CETN4P, IMPG2, ZNF132, TANC2, C18orf54, ARFGEF1, PPTC7, LRRC8C, ZBTB6, PRR29,
RNMT, GPR79P, ZFP28, MPP2, HNRNPA0, ZNF184, TSPYL3, FKBP15, ZNF25, CYB561D1, PLEKHD1, SMCR8, CHCHD3, B3GALNT1, CSTPP1, EYA3, RAVER2, ARHGAP18, SEPHS1P1, BTF3L4, KLC2, SLC26A2, SLC7A5P1, HNRNPR, STX12,
ZNF143, HDGFL2, TP53TG3D, BLTP1, EEF1A1P12, ARID1A, SLC6A17, TNFRSF19, PCF11, POU2F1, PPIH, GOLGA8H, TP53I11, SGO2, DIRC3, ZNF829, GALNT12, RALGDS, PIAS3, MED17, ZNF322P1, RNF141, CSE1L, ZMIZ1, RNF6,
PRRC2B, RPL21P11, XTBD1, STX7, ATP1B3-AS1, SNRPD2, KLHL11, RAPGEF1, CFAP61, EGR3, ZNF622, TBATA, SCG2, UHRF2P1, ZNHIT6, MED21, DRP2, SLX4, NHS, CCNQ, DNAJC13, SAMHD1, ADD2, USP11, YTHDC1,
HMGB2, GOLGA8A, MTBP, ATP5MC2P4, TAF3, MAPK12, ANKRD62, CPVL, ATG14, STX3, VIM-AS1, LHFPL2, MED13L, PRC1-AS1, PRRC2C, NUDT4, GPR3, BRAP, EEF1A1P10, PPHLN1, KCNJ12, ARIH1, P2RY14, CHRM4, HSP90AB3P,
DPCD, OR10V2P, ZNF322, TMED4, KPNA5, ACYP1, TIGD7, ADD1, STARD3NL, PLCD3, PPP1R11P2, KIF1B, TAF1L, S100A3, PEAK1, YWHAZP3, FAM120AOS, SYP, BMPR1AP1, RNF212, GNPAT, TRAF6, APOD, RCOR3, NKPD1,
SGPP2, MSL1, ATP6V0A2, RPL31P52, PHEX, DHX8, KCTD2, ASS1P12, CPXM1, RSRC2, HSPA14, GPM6B, ANKRD36B, NACA2, CTCF, GBX1, CEP126, RPL22, EFL1P1, ZNF362, LRIG2, SLC39A10, NSUN4, CIB2, KY,
NAA35, EFL1, FAF1, SUDS3P1, ICAM2, ATP6V1F, C4orf46, GAS2L2, ZNF589, PRRX2, UBE2Q1-AS1, TRAF3IP2, PSMG2, MTR, UBE2A, SLC24A2, ANGPTL5, CDH8, MFGE8, IDS, ANP32B, NUDT11, DYM, PSMD6-AS2, PHC1P1,
PGPEP1L, JAK1, CCDC85B, CIAO2AP2, KRT8P15, KCP, TSR2, ESYT2, CCDC6, ZNF285BP, MINAR1, EPRS1, PPP1R7, MYH15, VIM, SF3A3, HAPLN3, CAPNS1, TAS2R31, PGM5P2, NCAPH2, CNOT7, ZNF585A, RPS2P7, GPSM2,
MAPKAPK5-AS1, SWAP70, SEMA4F, RPS4X, OSBP2, HNRNPA1P27, VWC2, RAD50, CDKL1, RPL5P4, PRRX1, ARHGAP6, HOPX, ABTB1, KDM4D, GTPBP1, EIF3D, MARK2, SMYD4, ZDHHC17, RPL14P1, DHX15, DLGAP1, SMARCA2, SMYD3,
BAZ1B, EID2B, PDLIM4, SLC4A9, SPDYE2, PPP4R1L, PIK3CB, TCF4, LRRC37A, GINM1, INKA1, RASGRF2, TAF9B, LINC02210, ZNF81, KANSL1, SCRN1, USP39, MIR4800, PTPRR, CUX1, RAB31, GABRB1, PWP2, DBIL5P,
DACH2, TERF2, CCDC88A, ZNF708, DUSP7, SLC9C1, HMGB1P19, LINC00858, HOATZ, ZNF574, DDX20, EEF1A1P16, SPINDOC, ANKLE2, ZC2HC1B, CIMAP3, KLF13, USP25, TRPV5, FHL3, MOB1B, FMNL3, PHC1, FAM87B, NUFIP1P1,
DISP3, SLITRK4, TRAIP, RWDD4P1, DNAI3, SNTN, FOXC1, ZNF207, DCP1A, RAB9B, SLC30A8, ZNF519, RPL34P34, USP7, NUTM2HP, UTP4, SAAL1, ULK2, GSC, TOMM20, MKNK1, RPS17, MIR1181, IRAG1, CHD5,
ATP1A4, NAP1L2, RPP30, ARL17B, MSX1, UXS1, SPIN4-AS1, GTF2F2, ASPNAT, PRICKLE1, SAP130, NXPH3, ERCC1, IPO9-AS1, CCNG2, KLHL22, NHSL2, PLB1, DHX36, TPTE2P3, GGNBP2, METTL5, NUP214, NCBP2, CIAPIN1P,
ZBTB24, POLDIP3, HCCAT5, EEF1A1P25, DAAM2, LANCL1, H3P16, NSMCE2, NOSIP, FAM81A, ZNF835, VRK2, WNT6, SLC71A3P, CA10, FKTN, CYTH2, MED12, CBX6, WDR82, SERPINB6, CHCHD2P2, SMG6, INPP4A, CCDC22,
VSIR, BTBD2, RPL35A, PDCD6IP, SFPQ, MCM6, FTH1P4, ZNF773, RPS25, USP46, KTN1-AS1, HNRNPDL, HPDL, FTH1P7, AANAT, TMSB15A, CACNA2D2, ZNF665, OGT, RPL10AP2, ATP2C1, STK33, SF3B3, DDX10, PDE5A,
AK8, LHFPL7, TRAF3IP2-AS1, ZNF891, PRMT3, KCNA2, RP9P, SH3PXD2B, NTRK2, ANKRD17, AK3P3, FAM181A, CPLANE1, KMT2A, SHISA4, OBI1-AS1, KLHL26, MEAK7, SMG1, MORF4L1P4, GMPS, SSX6P, CCP110, ARL2BP, GRIFIN,
SCAPER, DNER, ATP5PBP5, ZFP82, OR13A1, PABPC3, STMN1, PLEKHM1, WSB1, BCORL1, ANKRD20A14P, CACNB3, FAM182B, ACTN3, EIF4G2, PRKAR2A-AS1, PRPF18, NUP155, ZMYND8, AKAP11, PHF1, M6PR, FAM180B, PRMT8, GON4L,
SOX8, DISC1, ARPP19, SDHAF4, NHP2, BRAF, PRELID3A, GNAZ, SLC43A2, SALL2, MSI2, TTBK2, VGLL4, DOP1A, THAP12, TPTE2P1, IRAK1BP1, TLE5, PDCL3, BRK1, DNLZ, DVL3, IL17D, PNPT1, APPBP2,
MED15P9, GALC, DSCC1, ZNF706, GPR107, ANXA11, ANKRD10-IT1, LINC00102, DCUN1D5, INE1, ARHGEF2, CIMAP1A, AREL1, CBR3, WDR20, SLC36A1, GASK1B, TUG1, TRPS1, RGP1, RPL5P34, PITPNA-AS1, RNF182, PEA15, GTF2E1,
N4BP1, ARL13A, STAG3L1, RPL5P18, CDC42EP2, SDCCAG8, ZNF365, SLC66A1LP, DCLK1, FBXL13, PIPSL, OTOGL, NUDT17, NEURL4, FTX, HNRNPA2B1, CADM3, OBSCN, EXTL1, EPHA4, PWWP2B, LINC00173, TUBA1A, EPHA1-AS1, CHRNA3,
FBXW11, DVL2, APAF1, IQCC, DYRK1A, CHML, NUDCD1, FAM178B, SLC9A1, DBF4B, WDPCP, KLHL27, OXGR1, MYOF, POPDC3, CTXN2, ZNF486, JARID2, FGFBP3, CYP2T1P, IST1, RHBDL3, KIDINS220, L3MBTL1, ZNF432,
MIR1-2, VPS37B, SLC4A1AP, HCG18, H1-7, NPM1P39, KIAA1328, CITED1, ANP32BP1, CERK, C8orf44, TAS2R4, GRIP1, PHC3, NOS2P3, PACC1, CFAP45, EIF2A, LARP1, JMJD7, CTC-338M12.4, KCNMB4, NAE1, AFAP1, HSPBAP1,
GPBP1, ANKRD13B, AP4S1, ADO, PDS5B, HNRNPA1L2, TTLL3, VSIG8, CDC73, CDH10, GAPDHP42, UBA52, PHLDA3, GATA2, ILF3-DT, DEDD, U2SURP, EIF4A2, OR7E22P, ANKRD20A19P, FAUP1, ILK, C8orf17, SNX32, TEX10,
ZNF211, HNRNPA3P5, MINDY2, C2CD5, SEPTIN3, RPL21P107, CPEB1, LRRC34, SEZ6L, ARHGAP22, DCAF15, RPS26P6, OBI1, HARS2, CSTF2T, RTF2, RNA5SP244, HEATR6, SEPTIN7P6, TET2, RFX5, DNAL1, ATF7, SMTNL2, STAG1,
NSG1, TATDN1P1, ZNF687, SLC41A3, KRT35, PIP4K2B, CCDC77, STARD9, GUSBP11, MAP3K10, ZNF543, GALNT10, BRCC3, MCOLN3, CCDC184, UBAP2L, LDLRAD3, ZCRB1, SNORD62B, RTN1, SLC4A7, KCNK9, ZSWIM4, TAF12, MRPS23,
HCFC1R1, GDF11, DLL3, ANTXRL, SLC9A6, ST8SIA1, PHF21A, RPAP2, SIRAL1, TRIM28, INCENP, VENTX, FBF1, ARHGAP23P1, ABCC5, LINC00900, RPL12P44, RRAGB, QTMAN, SMCHD1, RNASE1, LINC00621, SYCP3, DRD2, CNMD,
RB1, FAM216B, MIOS, ZNF286B, MTMR1, EIF3M, TRPC6, SEPTIN7P3, NME9, SIK3-IT1, ZNF668, RHBDF2, NTAQ1, SPAG9, CDKN1C, HSDL1, RNA5SP340, GDAP1, OAZ1, RPL7AP11, ZER1, TOMM20L, PLXDC2, MCM3AP, TEX22,
SMARCE1, DBNDD2, NSUN5, VPS26A, RASGEF1A, CUEDC2, ATRIP, LRRC49, PCYOX1L, ZRSR2, MYG1, HNRNPLP2, CD320, HLA-T, NT5DC2, TLK2, CNOT6L, RSL1D1, PRKD3, ZNF564, RNU12-2P, NRN1, PAX6, SCML2P2, ANGPTL7,
TTN-AS1, DDR1, PDE7A, TMEM87A, MRPL9, VIRMA, EPHA5, ADGRL1, ZNF836, TSPAN2, RPL26, PPP2R5C, NSRP1, PDCD2L, ANAPC15, PPEF1, ZCCHC4, FBXO32, CCNA1, WASF2, TTC21B, SPATA31G1, DNMT3A, CREB1, ZNF710,
RIPPLY2, USP17L11, DYNC1H1, NIBAN1, UBE2E1, ZNF250, CEP85L, TMF1, LEMD3, DMXL1, PLAAT1, TCEAL3, MTND1P11, TAOK1, SHOC2, SMIM17, PPP1R26P1, KIN, OACYLP, DMTF1, NKAIN1, SLC2A5, CLEC2L, PSIP1, CDYL,
DGKI, MYNN, HNRNPL, IFT56, SOS1-IT1, ZNF154, DUSP4, LDHAL6A, PPP1R12A, SEL1L2, EIF2B2, ALX4, TM2D1, SYNJ1, FSCN2, RPL24, ZNF236, IL17B, RLIMP2, C11orf58, TADA2B, FMN1, ADPRH, GPR156, ZBTB40,
RARG, ZNF730, TASOR, CUBN, JKAMP, IL36B, URI1, ZRANB2, PARN, SLC1A3, GRIA4, EFCAB14, ABCC4, OTUB1, ACAP2-IT1, RPSAP54, FBXO48, UTRN, FHL5, CHRNA5, KBTBD13, LRRC37A2, RIC1, DDX46, JAM3,
USP28, CAMLG, CREB5, LRRK1, CTBP2P7, RPS15, FBXO34, ANKRD13C, ZNF45, OTOF, TSSK3, MIR186, ZWILCH, SNX18P15, ZNF304, STRN, BTF3, CHCHD2P9, QPCT, ZDBF2, SGTB, RYR1, SLCO3A1, CDKL5, FGF13-AS1,
DNM1P47, RPRD2, ZNF227, PICSAR, CCZ1, MRGPRE, SZT2, RFC3, HPRT1, CDH20, LINC03124, RBM18, ABI1, ZNF114, DPP6, BAZ2A, SLC71A2, EIF3CL, JRKL, SLITRK5, RPL12P8, MNS1, ALKBH4, PRX, LINC00519,
GLDN, GRK1, DYNC1LI1, MIR3661, TRIM52, CEBPZ, CGRRF1, SRPK2, CALHM2, HNRNPD, MRLN, FAM161A, HACD1, ZMYM4, CDC42EP3, PCM1, USP4, RPS11, NPAT, RCHY1, DHX38, PCSK5, UBE2B, PHF19, ABCA11P,
FAM131B, UFSP2, PRKRA, CACNA1C-AS2, ZNF518B, ZNF461, MRPL17, RIOK1, ASB1, ELP4, MEGF11, STXBP3, POLR2A, SENP6, DENND6A, BUD13, YWHAH, SKOR1, TADA2A, DDX27, PPM1F, PMS2, ZNF765, C11orf87, ZNF117,
NEXN-AS1, EPC2, GRIP2, CCDC27, BNC2, TAMALIN, RPS13, NLGN1, SPAG6, LIMA1, LRRC1, PCBP2, NUCLEOLIN, BIN3, CYP19A1, XRCC6, RPS6KA5, BIRC6, RPS26P8, MED27, KDM1B, ZFAT, GOLPH3L, GALNT13, CMTM5,
APLP1, USP45, CAPG, STMN3, SFSWAP, RPL21P134, FTH1P23, ZNF350-AS1, EPB41L2, RPL9P25, CACNA1G, TRAPPC4, MAPKBP1, LSMEM2, PRKCH, CBFB, ICMT, TAF1, ELF2, CNNM4, LINC02912, PMS2P4, PHF2, RAI1, FBXL8,
SIAH3, PTAR1, RGS6, RAI1-AS1, MRPL51P2, ENTPD1, SRP72P2, MYO1H, GABBR1, TFAP2E, MAP3K12, POLR2KP1, SNORA46, TBC1D19, RNF4, RPL24P8, BBS12, RNF8, RPS18P1, CROCC, NEGR1, VWFP1, PXN, ZNF528, ASAH1,
EPN2-AS1, NR2C2AP, CSGALNACT1, PIP4P1, TCFL5, STC2, AGPAT4, INPP5A, RIMS1, ZNF7, EIF1B, MAP9, SNX12, B4GALNT3, ORC3, CYCSP32, FABP7P2, MTND2P5, LCN9, ANKRD20A18P, CFL1P3, PTPN2P2, CGB3, RPL6P12, RNA5SP515,
SYNJ2-IT1, ITPKB-AS1, RPS7P15, RNU105B, LINC00051, DISP2, RHOXF2, FTH1P15, LINC00951, MIR1302-3, RPL9P16, CBX3P7, OR7E125P, PHKA1-AS1, LINC02873, ZNF695, CCNJP2, HPYR1, KRT223P, HMGB1P11, ANXA1, KCNH1-IT1, SLC6A5, TGS1, RASA3,
RTBDN, MAGED4, ATRAID, GGT8P, CACNA1C-IT3, DPH3P1, TMTC2, LINC00460, ALG11, GRAMD1A, EEF2, SOCS4, SNRPC, CKMT2, FAM86MP, STX18-AS1, CREBBP, BCL2, PCYT1B, RPS3AP35, DBR1, PPWD1, PPME1, RBBP4P1, STAM2,
SENP1, TLR12P, KRTAP16-1, ZNF209P, TATDN3, FRMD5, ACAN, STAG3L2, FBXO10, RFX7, SCIN, PHF20, TSC22D3, TCEANC2, SLC26A4, LRCH3, DYNLRB1, RPGRIP1L, YEATS2, KLHL12, RPL31, LRPPRC, HSPB7, RBM11, RAD17,
ZNF500, TMEM119, BIRC6-AS1, AMBRA1, RELCH, KCNQ3, POM121L2, RARRES2P2, UPF3AP1, ZNF136, MAPK1IP1L, FTH1P12, SYNDIG1, HNRNPA3P7, RAB34, ECPAS, PTCD1, BMP7, PLEKHB1, C6orf58, MAP2K4P1, MTPN, ARL6IP6, BAG1, MEAF6,
RANBP3, NDRG4, FTH1P10, LDB3, CSRNP2, ACOT11, SHQ1, ADNP, USP21, TRIM65, MAGEB17, AMD1P1, CHAF1A, CELF2, UBE2E3, POLR1D, TCEAL5, SAFB, GATAD2B, TAS2R64P, MAFG, TMCC3, TCEAL2, SLC39A6, PYGB,
ENTREP3, RO60, XPO5, SYNE1, BANF1P3, AP4B1-AS1, HENMT1, NF1, C20orf203, CBX5, CTTNBP2NL, TPBG, PTGES3L, MPHOSPH8, CYBRD1, GPAT2, MTCH1, PYGM, CCN3, UTP11, UBE2V1P2, AKNAD1, GADL1, RSRC1, RRAGC,
C6orf47, USP33, UBA3, SEMA6B, YBX3P1, LSAMP-AS1, KCNIP2, ZBED8L, FAM199X, UNC13A, ZNF826P, CDH7, NFYA, NYAP2, FIP1L1, RBM26, ZNF148, NCBP1, ESRRAP2, CDC37, AEBP2, ZNF398, ATF7IP, BORCS6, ZNF592,
GEMIN5, ZNF90, TRIM16, SRGAP2B, MTCYBP3, KRR1P1, STX18, MMS22L, SECISBP2L, ZNF492, MYOZ2, MED1, CBL, LINC00648, EIF3J-DT, GRM4, BICD2, CCSER1, ABHD17AP5, HK2, ACTG1P4, LINC02692, RPL15, ERCC3, VWC2L,
DKFZP434A062, POLK, GNB1L, NBEAP3, ENTPD3, SLC27A1, LENG8, MAGED2, IK, UNC13C, NSFP1, RBM22, WFIKKN2, THUMPD2, MCU, ZNF568, PCDHGB3, EDC4, ATG9A, PAQR8, JMJD6, ERC2, LINC00847, HTR5BP, KIAA0513,
PPDPF, MAPK6P3, ARMC9, RAB10, EIF3FP3, VCL, H2AZ1, AHCTF1, CENPH, ZFYVE16, TAMM41, ZNF749, HOXC5, RPS2P4, SMIM29, PRC1, ZNG1B, GAL3ST4, LRRC41, NEK1, SCUBE3, SERPINE3, PALM2AKAP2, RPL13AP, ANO10,
GRK7, ZDHHC13, DYNLT2B, NPIPA3, SYS1-DBNDD2, RC3H1, TIAL1, SCRG1, NPM1, TTLL10, TOMM7, KRT8P26, EXOG, TRIM33, CMSS1, ANKFN1, CWF19L2, CSNK1E, OFD1P17, ISM2, ZC3HAV1L, PODXL2, AK9, KBTBD12, SLC48A1,
C11orf16, POLR1F, ZNF138, ZNG1A, MGAT5B, SCNM1, ARL3, C19orf33, PCARE, PCNX4, PRKAG1, GABARAPL2, ANAPC7, PTCH1, ABCG1, NRCAM, IFI27L1, SESTD1, MAP4K5, TARBP1, LINC00466, VWF, RAC1P2, CNOT6, IQCE,
OSBPL10-AS1, TRIP12, JAZF1, NHS-AS1, ZNF366, RPL41P1, MOB3B, ADAMTS18, SNX27, WSCD2, PPP2R3C, DNTTIP2, TMEM237, CEP83, OR10Y1P, TFEB, TMEM132A, CLIC5, UGT8, OR8S1, SMU1, H3P6, BMI1, DTX3, ASIC4,
ACIN1, RAB11FIP2, ZNF264, PRAF2, FRG1, KIAA0087, CUL3, QRICH1, CCNI2, KLF2, LINC00184, PIWIL4, ANKRD26P4, DCTPP1, SPDYA, SLC49A4, TRAK2, C20orf141, ITGB1BP1, STUM, GAPDHP52, MTMR8, TDRD3, POLA2, DPY19L2,
H2AC25, PCDHA1, ZNF174, INPPL1, PLAG1, CASTOR2, NPTN, DPH6, NPM1P13, PURA, MED7, CSNK1D, GSTCD, COG2, TTLL5, IFT38, EFHC2, NAA16, MCMBP, HAUS3, PIK3CA, KCNIP2-AS1, ARRDC1-AS1, MCRIP1, ITGA7,
RBP7, ST13P10, PPP2R3B, RBMS2, CCDC59, SHPRH, GRASLND, METTL3, MSRB3, THBS4, CRTAC1, ABHD17AP4, KCTD19, NAT10, EEF1AKMT2, DNAJC27, MED28, DNM2, CRYZP1, RNASEH2A, TBC1D31, LINC00592, HMGB3P4, TMEM8B, RPAP3,
ZNF28, AMER3, OXR1, AGBL5, NTNG2, ALMS1, CTBP1-DT, ZNF169, AAGAB, SNORD127, LETM2, MYL6B, A3GALT2, B4GALT6, CCND2, HVCN1, HAPLN2, TRAF5, PRPH2, KCNC1, PODNL1, AXIN1, SEPTIN7, ZNF468, TCP1,
ZC3H8, RIMS4, ETV3, CCDC39, ST6GALNAC2, ENTPD4, RPL17, EVA1C, UBE2Z, DCDC2B, HLTF-AS1, ZNF233, GLMN, POLR1HASP, PPP3CA, AK5, ENSA, ROR1, SP7, DCAF17, SMNDC1, ISCU, WAC-AS1, EEF1A1P38, NCR3LG1,
HLA-L, YEATS2-AS1, BEX2, IDH3G, ANAPC5, HMGN2P40, LAS1L, EBF2, ZSCAN9, TMEM144, A4GALT, FZD2, SLTM, SV2A, SLCO4A1, RAB11A, FNTB, OTUD3, AARSD1, CICP22, IQCB1, CELF4, ZC3H7A, COG1, ABCC10,
TIPIN, PBX2P1, NUDT4B, U2AF1, ZNF536, HSPA8P14, CHAF1B, SSBP4, INTS6L, CLIC2, SSRP1, ATP1A2, SMIM45, SORCS3, TARS3, STAG3L4, RPL31P2, MACROH2A1, LRRC75A, RFLNB, SERF1B, FMN2, RSPH6A, FBXO30, TERF1P5,
ABHD17AP3, RNF115, PIGC, TCF19, INO80D, ABCD2, FABP5, LINC00632, G6PD, CDKN2D, ARPC2, CHST12, MCUB, TIGD4, DUSP26, ARL14EP, IGSF22, PIGU, PRR12, OPN4, NEK7, PNISR, MAGI2-AS2, COL11A1, TBC1D13,
LCE1E, CEP120, FAT2, QSER1, PRUNE2, LMO2, NIPA2, POLR2C, PENK, MXRA7, TAOK3, TMEM35A, MIR922, TERF2IP, LHCGR, SPART, CPAP, PDAP1, WDFY3-AS2, RBM3, PIGF, NCOA3, INTS13, ANKRD26P1, PPIL2,
SPEG, CNOT6LP1, RNF19A, OTUD1, GDPD1, NAA25, PELP1, PIKFYVE, GDE1, KIF5C, E2F4, LRRC14B, WDR17, DNAH10, VAMP3, FAXC, HSPB3, NAP1L6P, CREG2, EPS15, GNAS-AS1, SNX18P13, ARK2N, SAMD4B, RAD17P2,
DHPS, DARS1, VPS50, IQCB2P, CBR3-AS1, RANBP9, CRIM1, ZNF2, GMEB1, CHD3, ERV3-1, FGFR1, ACE, RCOR2, RPL35P2, PCNPP5, LSM14A, RAD21-AS1, PRMT5-AS1, ZBTB1, LRP2BP, CSNK1G1, ADAM15, NPTX1, PHACTR1,
TOM1L2, MIR24-2, LINC01590, B3GALNT2, HNRNPA3P6, NACAD, RNF7, CCT5, MINAR2, CPNE2, ZBTB34, SLC12A2, PPIEL, RASSF3, CFAP299, SAE1, OLFML2B, TMLHE-AS1, PIANP, SNORD45A, CLASP1, STAT5A, CAPN9, TWSG1, MAP6D1,
SUSD6, SAMD8, PROSER1, AGPAT1, MIR302B, BAG5, CDC42P6, KRABD5, GRSF1, LRRN4CL, DRAM2, GGA3, WIF1, ZNF512, TIMP2, ZNF267, STARD6, ASIC1, UBTF, ZNF221, FRMPD3, FBXL5, ABL1, HMGXB4, ZNF185,
ANP32AP1, EYA4, SRGAP2C, DIO2, LAYN, UNKL, USP54, RP9, ODF2L, CALM3, SPATA4, GSK3A, LRRC57, SRL, L1TD1, TMEM231, SPMIP8, RPS27AP2, UPF2, VEZT, ARHGEF6, NFATC4, CPAMD8, EIF4H, LMOD3,
CCDC74B, DMPK, TPTE2, PRPF39, RNF145, SWT1, PIGCP1, SBF1P1, HTATSF1, MED12L, TRPC1, ARSG, ZNF669, DNTTIP1, ZFP90, DOCK9-DT, TMEM145, MDGA1, C6orf89, RPL21P10, SLC30A9, PRKAR2B, CALM1, TMEM185B, SNTB2,
COX5BP7, CDK5R2, RUFY1, RHOT1P3, ZNF783, TSPAN31, KIAA0408, EPHB2, PNRC2, LINC01933, CYTL1, FLII, VASH2, CAB39, TTC5, METTL25, VPS13A, NUP107, CLEC1A, ETF1, EGF, S100B, IHO1, NIPAL3, ERCC6L2,
ALG1L6P, CNOT4, RAC1, RPA2, DNAJA4, SCAI, RAP1GAP2, SSXP10, C22orf23, FAM13B, ASAP1, RPL6, ZNF285, ARFRP1, SHC4, ARL17A, TAF15, NOMO3, SPG11, PIH1D2, RRM2B, INTS4P2, DR1, XXYLT1, RUFY2,
CD109, CNOT1, ENO2, CRNKL1, CHMP7, SFXN3, PHF21B, LINC00639, ZNF534, TMEM225B, ASB16-AS1, TRIM72, PXN-AS1, SHISA7, BCL9L, GTF3C2, UNC93B3, RNF135, ZNF425, UPK2, PLPPR4, SLC45A1, DNM1P46, SUPT3H, GID4,
DFFA, PTHLH, PTP4A2, GNAQP1, RPL21P39, SLC6A4, TAF7, SMS, TNMD, RAB5B, ZNF341, TMEM158, ZFR2, SETDB1, SMC2, USP32P1, PXK, TM4SF19-AS1, CACNG7, COX6CP1, MICU2, VSX2, EIF5B, TBP, WWP2,
BTN1A1, ARHGAP11B, MSX2, TMEM168, WASHC2FP, RNA5SP155, RANBP2, FYTTD1, RAET1E, OR52B5P, LPAR1, LINC00265, KIZ, TTLL9, JAM2, MRAP2, SLC35F1, NELL1, HPS3, ZNF678, PROB1, PURG, MEF2C-AS1, OSBPL8, FGF13,
PEX2, ZNF385D, SFMBT2, SF3B1, SETD2, LZTS2, HOXD1, C5orf22, FMC1-LUC7L2, ZSCAN25, HIF1A-AS2, PDGFB, ANAPC10, PPT1, CHM, CDK7, EIF3G, TXNIP, IGSF11, IMPDH2, PCDH8, DKK2, WFDC8, PRR35, ZNF581,
CHRDL1, PAK1, JPH2, UTP20, SCN3B, MAPK7, COMMD2, FER, TSTD3P, MISFA, RPS6, DGKG, FAM90A1, FAM90A20, BUD23, PDLIM7, RALBP1, ZNFX1, NPRL3, EFHB, CSPG4P10, FABP5P7, HNRNPMP1, CYYR1, CA7,
KDM5C-IT1, ZBTB38, C22orf31, RTF1, SRF, TRAPPC13, PDZD7, FAHD2CP, GSTM2, FTH1P5, PHF20L1, CEP170P1, FAM133CP, MYLK-AS2, MAP2K5, DUSP15, FGF18, SPTLC2, ART3, ELK3, ATP6V1B2, ZFR, FTH1P8, AFAP1L2, CIPC,
C17orf75, UBE2W, CAB39L, TCF3, RNFT2, MAK16, TSR3, SLC4A3, LAMTOR3, SDK1, PEG10, LGI3, SPINK2, ENO1P4, GTF2F1, CCDC66, SNRPN, ADD3, PLXNA1, ZNF594, G3BP2, CSNK2A2, TPD52L2, KBTBD2, YY1AP1,
PHF6, CD63, RUNX2, ICE2, FKBP1A, RAB3D, KCNA4, SLC61A1, WDR49, SPATA6, RGS22, KHNYN, COX19, TSPAN3, HSPD1P7, TLCD5, AARD, CCDC34, PRKCD, SPATA2, ASCL5, IFNA22P, HBEGF, SAV1, GCOM1,
PTBP2, NHP2P1, TNRC6B, ELAVL1, ZSCAN18, ITPR1, TSC1, PLEC, SLFN5, EEF1B2P1, TPM4, ABCB9, EPC1, NPIPB8, AIMP1, RNASEL, CSPG4P12, CDH24, TRERF1, SCAMP1, PHKB, HECA, DNAJB6, FAM90A11, VSTM2B
